Organism: Danio rerio
Source: Alliance of Genome Resources disease annotations
Evidence codes: IEA electronic annotation

Associated genes (1):
- nup107 (nucleoporin 107): implicated via orthology, IEA based on NUP107 (Hsa)

Disease: ovarian dysgenesis 6
A 46 XX gonadal dysgenesis that has material basis in homozygous mutation in the NUP107 gene on chromosome 12q15.
Identifier: DOID:0080498
Synonyms: ODG6
Parent terms: is a autosomal recessive disease; is a 46 XX gonadal dysgenesis
